trinucleotide
Homo sapiens, Harmonizome dataset GeneRIF Biological Term Annotations

Set type: biological term
Association: gene-biological term associations from literature-supported statements describing functions of genes
Measurement: association by literature curation

Genes (39):
AFF2 AR ARX ATN1 ATP2C1 ATXN1 ATXN3 ATXN7 ATXN8 ATXN8OS CACNA1A CYP17A1 CYP19A1 DMPK ERBB2 ESR1 EXO1 FEN1 FMR1 FXN GCLC HDAC3 HMGB1 HTT INSR
LEP LIG1 LIG4 MACROH2A1 OLIG1 PCNA POLG SLC11A1 SMARCA2 TCF4 TNRC6A TNRC6B TOX3 TPMT
